regulation of transforming growth factor beta2 production
Homo sapiens, miEAA, miRPathDB GO Biological process mature

microRNAs (14):
- hsa-miR-429
- hsa-miR-17-5p
- hsa-miR-21-5p
- hsa-miR-200a-3p
- hsa-miR-18a-5p
- hsa-miR-4799-5p
- hsa-miR-141-3p
- hsa-miR-154-5p
- hsa-miR-199b-5p
- hsa-miR-145-5p
- hsa-miR-203a-3p
- hsa-miR-519c-3p
- hsa-miR-199a-5p
- hsa-miR-5701
